Structure: mitotic domain 9
Species: Drosophila melanogaster
Database: Alliance of Genome Resources curated wild-type expression
Description: Large, bilaterally paired mitotic domain located anterior to the cephalic fold, adjacent and ventral to mitotic domain 5. Along with mitotic domain 8, this domain is distinguished by its cells dividing along axes perpendicular to the embryonic surface.
Identifier: FBbt:00000068
Synonyms: mitotic domain delta14-9
Parent terms: is a mitotic domain; part of stage 8 embryo

Genes expressed here (1):
- pins (partner of inscuteable): (embryonic stage, immunohistochemistry) PMID:10693757
